Organism: Homo sapiens
Source: CellMarker 2.0
Tissue: Brain
Condition: normal

Marker genes (4):
- PPP1R1C (protein phosphatase 1 regulatory inhibitor subunit 1C): single-cell sequencing (PMID 27339989)
- CCDC141 (coiled-coil domain containing 141): single-cell sequencing (PMID 27339989)
- GPR149 (G protein-coupled receptor 149): single-cell sequencing (PMID 27339989)
- SLC7A11 (solute carrier family 7 member 11): single-cell sequencing (PMID 27339989)

Cell type: Lake et al.Science.In2, Brain
Cell Ontology: CL:0000540
Papers: Neuronal subtypes and diversity revealed by single-nucleus RNA sequencing of the human brain. Science (New York, N.Y.) 2016 (PMID 27339989)
